# 6-Thioguanine BOSS

Organism: Homo sapiens
Source: Enrichr library DSigDB
Set type: genes related to a drug: targets, kinase assay hits, perturbation signatures and literature links
Resource: http://tanlab.ucdenver.edu/DSigDB/DSigDBv1.0/

Genes (24):
- ABCC4 (ATP binding cassette subfamily C member 4 (PEL blood group))
- AHR (aryl hydrocarbon receptor)
- AR (androgen receptor)
- CNPY2 (canopy FGF signaling regulator 2)
- CYP19A1 (cytochrome P450 family 19 subfamily A member 1)
- CYP2C8 (cytochrome P450 family 2 subfamily C member 8)
- EHMT2 (euchromatic histone lysine methyltransferase 2)
- EIF3C (eukaryotic translation initiation factor 3 subunit C)
- ESR1 (estrogen receptor 1)
- HBB (hemoglobin subunit beta)
- HPGD (15-hydroxyprostaglandin dehydrogenase)
- HPRT1 (hypoxanthine phosphoribosyltransferase 1)
- IDH1 (isocitrate dehydrogenase (NADP(+)) 1)
- ITGA4 (integrin subunit alpha 4)
- KDM4A (lysine demethylase 4A)
- MITF (melanocyte inducing transcription factor)
- MSH2 (mutS homolog 2)
- NFE2L2 (NFE2 like bZIP transcription factor 2)
- NR3C1 (nuclear receptor subfamily 3 group C member 1)
- PAX8 (paired box 8)
- TDP1 (tyrosyl-DNA phosphodiesterase 1)
- TNFRSF10B (TNF receptor superfamily member 10b)
- TPMT (thiopurine S-methyltransferase)
- XDH (xanthine dehydrogenase)
